# factor X deficiency

Organism: Homo sapiens
Source: DISEASES (Jensen lab), knowledge channel; confidence from 1 to 5

A blood coagulation disease that is characterized by the partial or complete absence of factor X activity in the blood.

Genes annotated directly (1):
- F10 (coagulation factor X): confidence 5, MedlinePlus

Identifier: DOID:2222
Synonyms: congenital factor X deficiency; congenital Stuart factor deficiency; F10 deficiency; F10-related disorder; factor X deficiencies; Stuart-Prower deficiency
Parent terms: is a autosomal recessive disease; is a hemorrhagic disease; is a Inherited Blood Coagulation Disease; is a Coagulation Protein Disorders
